# glucuronolactone reductase activity

Organism: Mus musculus
Source: Gene Ontology annotations
Aspect: molecular function
Evidence codes: IDA direct assay; IEA electronic annotation; ISO sequence orthology

Catalysis of the reaction: L-gulono-1,4-lactone + NADP+ = D-glucurono-3,6-lactone + H+ + NADPH.

Genes annotated directly (1):
- Akr1a1 (aldo-keto reductase family 1, member A1): enables, IDA PMID:22820017; IEA; ISO

Identifier: GO:0047941
Parent terms: is a oxidoreductase activity, acting on the CH-OH group of donors, NAD or NADP as acceptor
